Organism: Homo sapiens
Source: Enrichr library Rare Diseases GeneRIF Gene Lists
Set type: genes associated with a disease
Resource: https://www.ncbi.nlm.nih.gov/gene/about-generif

Genes (56):
AGER, AKT1, ATP13A2, CDKN1A, CDKN2A, CERS1, CLN3, CLN5, CLN6, CLN8, CLN9, CPS1, CTSD, CTSF, CYP27B1, DNAJC5, EOMES, GAD1, GAD2, GPR65, GRN, HEXB, HOOK1, HTT, KCTD7,
MAPK13, MAPT, MFSD8, MITF, NMB, OGG1, OPTN, POLB, PPARA, PPT1, PSEN1, PTEN, RPS6KB1, SCARB2, SEL1L, SLC22A12, SLC66A1, SMN1, SMN2, SNCA, SOD2, SORBS2, SQSTM1, STXBP1, TBX21,
TFE3, TFEB, TNF, TPP1, TRPM1, UBQLN2

Set: Batten Disease
